heterophilic cell-cell adhesion via plasma membrane cell adhesion molecules (GO:0007157)
Mus musculus, miEAA, GO Annotations indirect mature

microRNAs (83):
mmu-miR-19b-3p, mmu-miR-126a-5p, mmu-miR-539-3p, mmu-miR-218-5p, mmu-miR-132-3p, mmu-miR-212-3p, mmu-miR-325-3p, mmu-miR-542-3p, mmu-miR-7b-5p, mmu-miR-129-5p, mmu-miR-377-3p, mmu-miR-467f, mmu-miR-297b-5p, mmu-miR-181a-5p, mmu-miR-362-3p, mmu-miR-3108-5p, mmu-miR-466i-5p, mmu-miR-26a-5p, mmu-miR-149-5p, mmu-miR-5101, mmu-miR-669m-3p, mmu-miR-425-5p, mmu-miR-451a, mmu-miR-9-5p, mmu-miR-466a-3p,
mmu-miR-302c-3p, mmu-miR-297c-5p, mmu-miR-17-5p, mmu-let-7b-5p, mmu-miR-488-3p, mmu-miR-466q, mmu-miR-24-3p, mmu-miR-541-5p, mmu-miR-203-3p, mmu-miR-3572-3p, mmu-miR-471-3p, mmu-miR-297b-3p, mmu-miR-30e-5p, mmu-let-7e-5p, mmu-miR-190a-5p, mmu-miR-34b-5p, mmu-miR-466d-5p, mmu-miR-467g, mmu-miR-136-5p, mmu-miR-192-5p, mmu-miR-758-3p, mmu-miR-466e-3p, mmu-miR-1960, mmu-miR-466d-3p, mmu-miR-669n,
mmu-miR-466f-3p, mmu-miR-686, mmu-miR-223-3p, mmu-miR-215-5p, mmu-miR-337-3p, mmu-miR-297a-5p, mmu-miR-466l-3p, mmu-miR-592-5p, mmu-miR-338-5p, mmu-miR-374c-5p, mmu-miR-340-5p, mmu-miR-466l-5p, mmu-miR-706, mmu-miR-137-3p, mmu-miR-362-5p, mmu-miR-16-5p, mmu-miR-329-3p, mmu-miR-15a-5p, mmu-miR-212-5p, mmu-miR-669b-5p, mmu-miR-466i-3p, mmu-miR-669f-3p, mmu-miR-1839-3p, mmu-miR-381-3p, mmu-miR-466n-3p,
mmu-miR-5113, mmu-miR-694, mmu-miR-544-5p, mmu-miR-301b-3p, mmu-miR-466k, mmu-miR-324-3p, mmu-miR-124-3p, mmu-miR-450b-5p
